# Glucocorticoid receptor regulatory network

Organism: Homo sapiens
Source: Harmonizome dataset PID Pathways
Set type: pathway
Association: protein-pathway associations from curated pathways
Measurement: association by literature curation

Genes (82):
- FKBP5 (FKBP prolyl isomerase 5)
- RELA (RELA proto-oncogene, NF-kB subunit)
- STAT5A (signal transducer and activator of transcription 5A)
- GATA3 (GATA binding protein 3)
- CREBBP (CREB binding lysine acetyltransferase)
- CREB1 (cAMP responsive element binding protein 1)
- CGA (glycoprotein hormones, alpha polypeptide)
- NFATC1 (nuclear factor of activated T cells 1)
- SFN (stratifin)
- POMC (proopiomelanocortin)
- GSK3B (glycogen synthase kinase 3 beta)
- HSP90AA1 (heat shock protein 90 alpha family class A member 1)
- CDKN1A (cyclin dependent kinase inhibitor 1A)
- SPI1 (Spi-1 proto-oncogene)
- MAPK1 (mitogen-activated protein kinase 1)
- IL5 (interleukin 5)
- SELE (selectin E)
- SMARCC1 (SWI/SNF related BAF chromatin remodeling complex subunit C1)
- IRF1 (interferon regulatory factor 1)
- IFNG (interferon gamma)
- PPP5C (protein phosphatase 5 catalytic subunit)
- POU2F1 (POU class 2 homeobox 1)
- SGK1 (serum/glucocorticoid regulated kinase 1)
- SMARCD1 (SWI/SNF related BAF chromatin remodeling complex subunit D1)
- MAPK8 (mitogen-activated protein kinase 8)
- NR3C1 (nuclear receptor subfamily 3 group C member 1)
- STAT1 (signal transducer and activator of transcription 1)
- BGLAP (bone gamma-carboxyglutamate protein)
- TSG101 (tumor susceptibility 101)
- SUMO2 (small ubiquitin like modifier 2)
- HDAC2 (histone deacetylase 2)
- FKBP4 (FKBP prolyl isomerase 4)
- KMT5B (lysine methyltransferase 5B)
- CSF2 (colony stimulating factor 2)
- MAPK3 (mitogen-activated protein kinase 3)
- MAPK14 (mitogen-activated protein kinase 14)
- IL6 (interleukin 6)
- AFP (alpha fetoprotein)
- CSN2 (casein beta)
- VIPR1 (vasoactive intestinal peptide receptor 1)
- PRKACB (protein kinase cAMP-activated catalytic subunit beta)
- BAX (BCL2 associated X, apoptosis regulator)
- TBX21 (T-box transcription factor 21)
- MAPK11 (mitogen-activated protein kinase 11)
- EP300 (EP300 lysine acetyltransferase)
- SMARCC2 (SWI/SNF related BAF chromatin remodeling complex subunit C2)
- KRT17 (keratin 17)
- MAPK10 (mitogen-activated protein kinase 10)
- POU1F1 (POU class 1 homeobox 1)
- IL13 (interleukin 13)
- PBX1 (PBX homeobox 1)
- YWHAH (tyrosine 3-monooxygenase/tryptophan 5-monooxygenase activation protein eta)
- FGG (fibrinogen gamma chain)
- NR4A1 (nuclear receptor subfamily 4 group A member 1)
- KRT5 (keratin 5)
- PRKACG (protein kinase cAMP-activated catalytic subunit gamma)
- MAPK9 (mitogen-activated protein kinase 9)
- NCOA2 (nuclear receptor coactivator 2)
- NFKB1 (nuclear factor kappa B subunit 1)
- MMP1 (matrix metallopeptidase 1)
- KRT14 (keratin 14)
- FOS (Fos proto-oncogene, AP-1 transcription factor subunit)
- NR1I3 (nuclear receptor subfamily 1 group I member 3)
- PRKACA (protein kinase cAMP-activated catalytic subunit alpha)
- ICAM1 (intercellular adhesion molecule 1)
- SMARCA4 (SWI/SNF related BAF chromatin remodeling complex subunit ATPase 4)
- CDK5R1 (cyclin dependent kinase 5 regulatory subunit 1)
- AKT1 (AKT serine/threonine kinase 1)
- TP53 (tumor protein p53)
- IL2 (interleukin 2)
- HDAC1 (histone deacetylase 1)
- TBP (TATA-box binding protein)
- CDK5 (cyclin dependent kinase 5)
- STAT5B (signal transducer and activator of transcription 5B)
- IL4 (interleukin 4)
- EGR1 (early growth response 1)
- PCK2 (phosphoenolpyruvate carboxykinase 2, mitochondrial)
- NCOA1 (nuclear receptor coactivator 1)
- MDM2 (MDM2 proto-oncogene)
- PRL (prolactin)
- JUN (Jun proto-oncogene, AP-1 transcription factor subunit)
- CXCL8 (C-X-C motif chemokine ligand 8)

Link: http://public.ndexbio.org/#/network/dfba0dfb-6192-11e5-8ac5-06603eb7f303
